microRNA set: MCC
Species: Homo sapiens
Database: miEAA, NPInter mature

microRNAs (2):
hsa-miR-373-3p hsa-miR-616-3p
